Disease: Cognitive Dysfunction
Species: Mus musculus
Database: Rat Genome Database disease ontology annotations
Description: Diminished or impaired mental and/or intellectual function.
Identifier: DOID:9002775
Synonyms: Cognitive Decline; cognitive declines; Cognitive Dysfunctions; Cognitive Impairment; Cognitive Impairments; Mental Deterioration
Parent terms: is a cognitive disorder
Child terms with annotated genes: mild cognitive impairment (7); Chemotherapy-Related Cognitive Impairment (4); Progressive Psychomotor Deterioration (2)
Evidence codes: IDA direct assay; IEP expression pattern; IMP mutant phenotype; ISO sequence orthology

Genes annotated directly (415):
- Tbr1: ISO from ClinVar PMID:25741868
- Duox2: ISO from ClinVar PMID:25741868
- Dlg3: ISO from ClinVar PMID:25741868
- Crat: ISO from ClinVar PMID:28492532
- Tanc2: ISO from ClinVar PMID:25741868
- Kcnj11: ISO from ClinVar PMID:25741868
- Dnmt1: ISO from ClinVar PMID:28492532
- Pak1 (p21 (RAC1) activated kinase 1): ISO from ClinVar PMID:25741868
- Ide: treatment, IDA PMID:27102787
- Stub1: ISO from ClinVar PMID:10330192
- Smpd1: ISO from ClinVar PMID:12369017
- Ttc21b: ISO from ClinVar PMID:21258341
- Arid1a: ISO from ClinVar PMID:25741868
- Spop: ISO from ClinVar PMID:25741868
- Scn11a: ISO from ClinVar PMID:28492532
- Fkrp: ISO from ClinVar PMID:25741868
- Polr3b (polymerase (RNA) III (DNA directed) polypeptide B): ISO from ClinVar PMID:22036172
- Kansl1: ISO from ClinVar PMID:25741868
- Hecw2 (HECT, C2 and WW domain containing E3 ubiquitin protein ligase 2): ISO from ClinVar PMID:23545411
- Alms1 (ALMS1, centrosome and basal body associated): ISO from ClinVar PMID:25741868
- Phip: ISO from ClinVar PMID:16199547
- Btd: ISO from ClinVar PMID:10206677
- Hgsnat: ISO from ClinVar PMID:25741868
- Dhtkd1: ISO from ClinVar PMID:25741868
- Galns: ISO from ClinVar PMID:16287098
- Tmem126b: ISO from ClinVar PMID:25741868
- Col4a1: ISO from ClinVar PMID:17078022
- Dpyd (dihydropyrimidine dehydrogenase): ISO from ClinVar PMID:10071185
- Rpgrip1l: ISO from ClinVar PMID:28492532
- Brca2: ISO from ClinVar PMID:12655567
- Tpp1: ISO from ClinVar PMID:11339651
- Tbx1: ISO from ClinVar PMID:28492532
- Notch1: ISO from ClinVar PMID:25741868
- mt-Tt: ISO from ClinVar PMID:31965079
- Irf2bpl: ISO from ClinVar PMID:25741868
- Ext1: ISO from ClinVar PMID:10679937
- Col12a1: ISO from ClinVar PMID:28492532
- Ppp2r1a: ISO from ClinVar PMID:28492532
- Ppfibp1: ISO from ClinVar PMID:25741868
- Rock1: ISO from ClinVar PMID:25741868
- Tardbp: ISO PMID:21865887
- Szt2: ISO from ClinVar PMID:28492532
- Kras: ISO from ClinVar PMID:25741868
- Iars2: ISO from ClinVar PMID:25741868
- Ghrh: treatment, ISO PMID:23689947
- Tubb4a: ISO from ClinVar PMID:22791712
- Acp5: ISO from ClinVar PMID:28492532
- Naglu: ISO from ClinVar PMID:20040070
- Cp: ISO from ClinVar PMID:16629161
- Med12: ISO from ClinVar PMID:25741868
- Pik3cd: ISO from ClinVar PMID:28492532
- Ggcx: ISO from ClinVar PMID:18800149
- Tspear: ISO from ClinVar PMID:24033266
- Myo18b: ISO from ClinVar PMID:28492532
- Notch3: ISO from ClinVar PMID:10712431
- Tafazzin: ISO from ClinVar PMID:25741868
- Rps6ka3: ISO from ClinVar PMID:25741868
- Hdac8: ISO from ClinVar PMID:25741868
- Camsap1: ISO from ClinVar PMID:25741868
- Dhcr7 (7-dehydrocholesterol reductase): ISO from ClinVar PMID:12949967
- Chd5: ISO from ClinVar PMID:25741868
- Eln: ISO from ClinVar PMID:10942104
- Rere: ISO from ClinVar PMID:25741868
- Acads (acyl-Coenzyme A dehydrogenase, short chain): ISO from ClinVar PMID:19800078
- Micu1: ISO from ClinVar PMID:25741868
- Bin1: ISO from CTD PMID:30503753
- Cars2: ISO from ClinVar PMID:28492532
- Cyp17a1: ISO from ClinVar PMID:10720067
- Ank2: ISO from ClinVar PMID:25741868
- Pole: ISO from ClinVar PMID:28492532
- Apoe: susceptibility, ISO PMID:12231459
- Dock6 (dedicator of cytokinesis 6): ISO from ClinVar PMID:28492532
- Rlbp1 (retinaldehyde binding protein 1): ISO from ClinVar PMID:11453974
- Chd2: ISO from ClinVar PMID:23708187
- Cask (calcium/calmodulin dependent serine protein kinase): ISO from ClinVar PMID:25741868
- Stxbp1: ISO from ClinVar PMID:18414213
- Scaf4: ISO from ClinVar PMID:25741868
- Col1a2: ISO from ClinVar PMID:16786509
- Setx: ISO from ClinVar PMID:28492532
- Adipoq: ISO PMID:20727007
- Ptger2: treatment, ISO PMID:27477533
- Prkar1a: ISO from ClinVar PMID:21651393
- Tars2: ISO from ClinVar PMID:25741868
- Rfx7: ISO from ClinVar PMID:25741868
- Slc6a1 (solute carrier family 6 (neurotransmitter transporter, GABA), member 1): ISO from ClinVar PMID:22495306
- Hars1: ISO from ClinVar PMID:25741868
- Tlk2: ISO from ClinVar PMID:25741868
- Kat6b: ISO from ClinVar PMID:25741868
- Pik3r2: ISO from ClinVar PMID:28492532
- Kcnq3 (potassium voltage-gated channel, subfamily Q, member 3): ISO from ClinVar PMID:28492532
- Cpt2: ISO from ClinVar PMID:10090476
- Smad3: ISO from ClinVar PMID:25741868
- Ankzf1: ISO from ClinVar PMID:28492532
- Cdkl5: ISO from ClinVar PMID:34837432
- Mrpl3: ISO from ClinVar PMID:28492532
- Ift74: ISO from ClinVar PMID:25741868
- Grin1: ISO from ClinVar PMID:27164704
- Snx14: ISO from ClinVar PMID:25439728
- Tcf4: ISO from ClinVar PMID:25741868
- Kmt2a: ISO from ClinVar PMID:25741868
- Plekhg5: ISO from ClinVar PMID:28492532
- Kcnv2: ISO from ClinVar PMID:28492532
- Il1b: IMP PMID:23251531; ISO PMID:23251531
- Chat (choline O-acetyltransferase): ISO from ClinVar PMID:28492532
- Gamt: ISO from ClinVar PMID:15108290
- Ush2a: ISO from ClinVar PMID:10729113
- Nras: ISO from ClinVar PMID:25741868
- Trio (triple functional domain (PTPRF interacting)): ISO from ClinVar PMID:25741868
- Hsd17b10: ISO from ClinVar PMID:28492532
- Spg11: ISO from ClinVar PMID:19105190
- Actr3: ISO PMID:24069387
- Gbe1: ISO from ClinVar PMID:25741868
- Mecp2: ISO from ClinVar PMID:11055898
- Zmynd11: ISO from ClinVar PMID:25217958
- Msl3: ISO from ClinVar PMID:25741868
- mt-Atp6: ISO from ClinVar PMID:25741868
- Brat1: ISO from ClinVar PMID:22279524
- Dnah11: ISO from ClinVar PMID:24033266
- Mcph1 (microcephaly, primary autosomal recessive 1): ISO from ClinVar PMID:28492532
- Mpo: ISO from ClinVar PMID:15108282
- Cic: ISO from ClinVar PMID:25741868
- Shank3 (SH3 and multiple ankyrin repeat domains 3): ISO from ClinVar PMID:25188300
- Col6a1: ISO from ClinVar PMID:20302629
- Slc6a8: ISO from ClinVar PMID:25741868
- Ptch1: ISO from ClinVar PMID:25637381
- Bap1: ISO from ClinVar PMID:25741868
- Emc1: ISO from ClinVar PMID:25741868
- Ido1: IMP PMID:24844751
- Scn8a: ISO from ClinVar PMID:25741868
- Scn2a: ISO from ClinVar PMID:18414213
- Mylk (myosin, light polypeptide kinase): ISO from ClinVar PMID:25741868
- Rsph4a: ISO from ClinVar PMID:16199547
- Col1a1: ISO from ClinVar PMID:16786509
- Trnt1: ISO from ClinVar PMID:28492532
- Ryr3: ISO from ClinVar PMID:25741868
- Trpm3: ISO from ClinVar PMID:25741868
- Nlrp3: ISO from ClinVar PMID:11687797
- Rusc2: ISO from ClinVar PMID:25741868
- Slc2a1: ISO from ClinVar PMID:25741868
- Ccdc78: ISO from ClinVar PMID:28492532
- Dnajc21: ISO from ClinVar PMID:25741868
- Tmc1: ISO from ClinVar PMID:24033266
- Ambn: ISO from ClinVar PMID:25741868
- Depdc5: ISO from ClinVar PMID:23542697
- Mpi: ISO from ClinVar PMID:28492532
- Bmpr1b: ISO from ClinVar PMID:25741868
- Msto1: ISO from ClinVar PMID:25741868
- Kmt2d: ISO from ClinVar PMID:25741868
- mt-Nd1: ISO from ClinVar PMID:25741868
- Cacna1h: ISO from ClinVar PMID:15048902
- Dguok (deoxyguanosine kinase): ISO from ClinVar PMID:25741868
- mt-Ty: ISO from ClinVar PMID:11071502
- Scnn1b: ISO from ClinVar PMID:25741868
- Nectin4: ISO from ClinVar PMID:28492532
- Pitrm1: ISO from ClinVar PMID:25741868
- Dmd: ISO from ClinVar PMID:25741868
- Eftud2: ISO from ClinVar PMID:24470203
- Scn5a: ISO from ClinVar PMID:12106943
- Hexa: ISO from ClinVar PMID:10083731
- Ntrk1 (neurotrophic tyrosine kinase, receptor, type 1): ISO from ClinVar PMID:25741868
- Smc1a: ISO from ClinVar PMID:17273969
- Trappc9: ISO from ClinVar PMID:25741868
- L1cam: ISO from ClinVar PMID:10797421
- Sbds: ISO from ClinVar PMID:12496757
- Mrtfb: ISO from ClinVar PMID:25741868
- Psen1: ISO from ClinVar PMID:10441572
- Mycn: ISO from ClinVar PMID:25741868
- Prmt7: ISO from ClinVar PMID:25741868
- Gnas (GNAS complex locus): ISO from ClinVar PMID:11784876
- Mir140: IEP PMID:35248684; ISO from CTD PMID:32062618
- 1600014C10Rik: ISO from ClinVar PMID:21981780
- Abca4: ISO from ClinVar PMID:10413692
- Gnb1: ISO from ClinVar PMID:25741868
- Kcnj10: ISO from ClinVar PMID:19289823
- Iqsec2: ISO from ClinVar PMID:25741868
- Slc18a2: ISO from ClinVar PMID:25741868
- Nectin2: ISO from CTD PMID:30503753
- Chit1: ISO from ClinVar PMID:25741868
- Arhgef15 (Rho guanine nucleotide exchange factor 15): ISO from ClinVar PMID:28492532
- Wac: ISO from ClinVar PMID:25741868
- Dgkz: ISO from ClinVar PMID:28492532
- Hexb: ISO from ClinVar PMID:28492532
- Mefv: ISO from ClinVar PMID:10090880
- Col2a1: ISO from ClinVar PMID:17078022
- Dars2: ISO from ClinVar PMID:17384640
- Vps33b: ISO from ClinVar PMID:15052268
- Eef2: ISO from ClinVar PMID:28492532
- Gatad2b: ISO from ClinVar PMID:25741868
- Nmnat1: ISO from ClinVar PMID:24940029
- Tcap: ISO from ClinVar PMID:23861362
- Chrnb2: ISO from ClinVar PMID:26467025
- Nrxn3: ISO from ClinVar PMID:25741868
- Nudt2: ISO from ClinVar PMID:25741868
- Gphn: ISO from ClinVar PMID:28492532
- Arx: ISO from ClinVar PMID:28492532
- Tsc2: ISO from ClinVar PMID:25741868
- Ppa2: ISO from ClinVar PMID:25741868
- Tnfrsf13b: ISO from ClinVar PMID:17697196
- Kynu: ISO from ClinVar PMID:25741868
- B4galt7: ISO from ClinVar PMID:28492532
- Kif11: ISO from ClinVar PMID:22284827
- Scn4a: ISO from ClinVar PMID:1310898
- Zbtb20: ISO from ClinVar PMID:25741868
- Hnrnpu: ISO from ClinVar PMID:25741868
- Atp7b: ISO from ClinVar PMID:10453196
- Arfgef2: ISO from ClinVar PMID:25741868
- Sos1: ISO from ClinVar PMID:25741868
- mt-Tl1: ISO from ClinVar PMID:10799437
- Asxl3 (ASXL transcriptional regulator 3): ISO from ClinVar PMID:25741868
- Usp9x: ISO from ClinVar PMID:28492532
- Macf1: ISO from ClinVar PMID:25741868
- Suclg2: ISO from ClinVar PMID:28492532
- Coq8a: ISO from ClinVar PMID:22036850
- Asah1 (N-acylsphingosine amidohydrolase 1): ISO from ClinVar PMID:25741868
- Cacna1a: ISO from ClinVar PMID:16325861
- Ash1l: ISO from ClinVar PMID:25741868
- Pnkp: ISO from ClinVar PMID:25741868
- St3gal5: ISO from ClinVar PMID:28492532
- Jmjd1c: ISO from ClinVar PMID:28492532
- 2700049A03Rik: ISO from ClinVar PMID:25741868
- Traf3: ISO from ClinVar PMID:28492532
- Slc39a13: ISO from ClinVar PMID:28492532
- Dsp: ISO from ClinVar PMID:25741868
- Eif2ak2: ISO from ClinVar PMID:25741868
- Hsp90aa1: ISO PMID:23948885
- mt-Co1: ISO from ClinVar PMID:15647368
- Hgd: ISO from ClinVar PMID:10594001
- Atp8a2 (ATPase, aminophospholipid transporter-like, class I, type 8A, member 2): ISO from ClinVar PMID:25741868
- Cradd: ISO from ClinVar PMID:25741868
- mt-Tv: ISO from ClinVar PMID:31965079
- Cenpf: ISO from ClinVar PMID:25741868
- Esr2: susceptibility, ISO PMID:17889406
- Adgrg1: ISO from ClinVar PMID:25741868
- Glb1: ISO from ClinVar PMID:15714521
- Hsd17b4: ISO from ClinVar PMID:24033266
- Myt1l: ISO from ClinVar PMID:25741868
- Thap1: ISO from ClinVar PMID:25741868
- mt-Ta: ISO from ClinVar PMID:31965079
- Zswim6: ISO from ClinVar PMID:28492532
- Vrk1: ISO from ClinVar PMID:19646678
- Acta2: ISO from ClinVar PMID:25741868
- Grin2a (glutamate receptor, ionotropic, NMDA2A (epsilon 1)): ISO from ClinVar PMID:26467025
- Dlat: ISO from ClinVar PMID:25741868
- Sgsh: ISO from ClinVar PMID:25741868
- Sorl1 (sortilin-related receptor, LDLR class A repeats-containing): ISO from CTD PMID:30503753
- Cnksr2: ISO from ClinVar PMID:25741868
- Eno3: ISO from ClinVar PMID:25741868
- Eya1: ISO from ClinVar PMID:17576681
- Col11a2: ISO from ClinVar PMID:15372529
- Pacs1: ISO from ClinVar PMID:28492532
- Mthfr: ISO from ClinVar PMID:25741868
- Pkhd1: ISO from ClinVar PMID:25741868
- Yars2: ISO from ClinVar PMID:25741868
- Med13: ISO from ClinVar PMID:25741868
- Apc: ISO from ClinVar PMID:25741868
- Kcnc1 (potassium voltage gated channel, Shaw-related subfamily, member 1): ISO from ClinVar PMID:25401298
- Nalcn (sodium leak channel, non-selective): ISO from ClinVar PMID:25741868
- Tafa2: ISO from CTD PMID:29339520
- Lama2: ISO from ClinVar PMID:25741868
- Cdk5rap2: ISO from ClinVar PMID:27391121
- Kcnq1: ISO from ClinVar PMID:15466642
- Arhgef9: ISO from ClinVar PMID:28492532
- Bmpr2: ISO from ClinVar PMID:18321866
- Aldh18a1: ISO from ClinVar PMID:28492532
- Ercc2: ISO from ClinVar PMID:11335038
- Slc19a2: ISO from ClinVar PMID:25741868
- Pfkm: ISO from ClinVar PMID:25741868
- mt-Nd6: ISO from ClinVar PMID:25741868
- Nadk2 (NAD kinase 2, mitochondrial): ISO from ClinVar PMID:28492532
- Fat1: ISO from ClinVar PMID:28492532
- Ears2: ISO from ClinVar PMID:22492562
- Wwox: ISO from ClinVar PMID:28492532
- Dock8: ISO from ClinVar PMID:28492532
- Acadvl: ISO from ClinVar PMID:14517516
- Cog8: ISO from ClinVar PMID:25741868
- Itpr1: ISO from ClinVar PMID:12824425
- Abcc6: ISO from ClinVar PMID:10811882
- Arsa: ISO from ClinVar PMID:15026521
- Mapt: ISO from ClinVar PMID:10202939
- Kdm5c: ISO from ClinVar PMID:25741868
- Pigo: ISO from ClinVar PMID:28492532
- Gnao1: ISO from ClinVar PMID:17576681
- Ankrd11 (ankyrin repeat domain 11): ISO from ClinVar PMID:25741868
- Fbn2: ISO from ClinVar PMID:24033266
- Atrx (ATRX, chromatin remodeler): ISO from ClinVar PMID:25741868
- Kcnq2: ISO from ClinVar PMID:25741868
- Kcnt1: ISO from ClinVar PMID:25741868
- Npr2: ISO from ClinVar PMID:28492532
- Map2k2: ISO from ClinVar PMID:16439621
- Bace1: ISO PMID:28455102
- Arid2: ISO from ClinVar PMID:25741868
- Pnpt1: ISO from ClinVar PMID:24088041
- Aldh5a1: ISO from ClinVar PMID:25741868
- Dync1h1: ISO from ClinVar PMID:10862709
- Coasy: ISO from ClinVar PMID:25741868
- Adam10: ISO PMID:28455102
- Puf60: ISO from ClinVar PMID:25741868
- Lmbrd1: ISO from ClinVar PMID:25047945
- Ywhae: ISO from ClinVar PMID:25741868
- Kif1a: ISO from ClinVar PMID:25265257
- Polg: ISO from ClinVar PMID:11431686
- Tert: ISO from ClinVar PMID:17460043
- Nf1: ISO from ClinVar PMID:10336779
- Pla2g6: ISO from ClinVar PMID:16783378
- Pafah1b1: ISO from ClinVar PMID:11115846
- Clu: ISO from CTD PMID:30503753
- Acadm: ISO from ClinVar PMID:11346377
- Gabrg2: ISO from ClinVar PMID:11326275
- Orc1: ISO from ClinVar PMID:25741868
- Kdm3b (KDM3B lysine (K)-specific demethylase 3B): ISO from ClinVar PMID:25741868
- Rbbp5: ISO from ClinVar PMID:25741868
- Map2k1 (mitogen-activated protein kinase kinase 1): ISO from ClinVar PMID:25741868
- Vps13a: ISO from ClinVar PMID:25741868
- Tpk1: ISO from ClinVar PMID:25741868
- Gfer: ISO from ClinVar PMID:25741868
- Ago2: ISO from ClinVar PMID:25741868
- Slc25a12: ISO from ClinVar PMID:28492532
- Lrrc56: ISO from ClinVar PMID:28492532
- Hnrnpc: ISO from ClinVar PMID:25741868
- Gsr: ISO PMID:18320305
- Gria1: ISO from ClinVar PMID:23033978
- Atp1a3: ISO from ClinVar PMID:14499619
- Gtpbp3: ISO from ClinVar PMID:28492532
- Flna: ISO from ClinVar PMID:25741868
- Coro1a: ISO from ClinVar PMID:28492532
- Clcn4: ISO from ClinVar PMID:25741868
- Sdha: ISO from ClinVar PMID:28492532
- Ercc4: ISO from ClinVar PMID:17183314
- Stk4: ISO from ClinVar PMID:22174160
- mt-Th: ISO from ClinVar PMID:31965079
- Pccb: ISO from ClinVar PMID:28492532
- Opa3: ISO from ClinVar PMID:25741868
- Nrxn1: ISO from ClinVar PMID:25741868
- Bub1b: ISO from ClinVar PMID:25741868
- Trpa1: treatment, ISO PMID:33136229
- Stra6: ISO from ClinVar PMID:19839040
- Pnpo: ISO from ClinVar PMID:17216302
- Ddx3x: ISO from ClinVar PMID:25741868
- Grm5 (glutamate receptor, metabotropic 5): ameliorates, ISO PMID:34217728
- Cep152: ISO from ClinVar PMID:18414213
- Picalm: ISO from CTD PMID:30503753
- Chd7: ISO from ClinVar PMID:17684005
- Triobp: ISO from ClinVar PMID:24033266
- Dnmt3a: ISO from ClinVar PMID:25741868
- Nexmif: ISO from ClinVar PMID:28492532
- Ndufaf7: ISO from ClinVar PMID:25741868
- Snap25: ISO from ClinVar PMID:25741868
- Plec: ISO from ClinVar PMID:25741868
- H1f4 (H1.4 linker histone, cluster member): ISO from ClinVar PMID:23945933
- Mtor: ISO from ClinVar PMID:23636326
- Ube3a: ISO from ClinVar PMID:11748306
- Sacs: ISO from ClinVar PMID:19779133
- Ryr1: ISO from ClinVar PMID:22473935
- Brip1: ISO from ClinVar PMID:28492532
- Gfm2: ISO from ClinVar PMID:28492532
- Csgalnact1: ISO from ClinVar PMID:28492532
- Pyroxd1: ISO from ClinVar PMID:28492532
- Phgdh: ISO from ClinVar PMID:14645240
- Mars1: ISO from ClinVar PMID:24103465
- Lzts1: ISO from ClinVar PMID:28492532
- Satb2: ISO from ClinVar PMID:25356970
- Scn9a: ISO from ClinVar PMID:16199547
- Synj1: ISO from ClinVar PMID:28492532
- Stk11: ISO from ClinVar PMID:25741868
- Cacna1c: ISO from CTD PMID:28696432
- Pcnt: ISO from ClinVar PMID:28492532
- Atp1a2: ISO from ClinVar PMID:28492532
- App: ISO from CTD PMID:25288670; ISO PMID:28455102; ISO PMID:28836062; 1 more
- Spart (spartin): ISO from ClinVar PMID:18413476
- Braf: ISO from ClinVar PMID:16439621
- Cntnap2: ISO from ClinVar PMID:28492532
- Kdm6a: ISO from ClinVar PMID:23076834
- Drp2: ISO from ClinVar PMID:25741868
- Lias: ISO from ClinVar PMID:25741868
- Ube2a: ISO from ClinVar PMID:25741868
- Kat6a: ISO from ClinVar PMID:17374998
- Csf1r: ISO from ClinVar PMID:22197934
- Gjb2: ISO from ClinVar PMID:10204859
- Polr3a (polymerase (RNA) III (DNA directed) polypeptide A): ISO from ClinVar PMID:25741868
- Col6a2: ISO from ClinVar PMID:17886299
- Tcf20: ISO from ClinVar PMID:25741868
- Kcna2: ISO from ClinVar PMID:28492532
- Phactr1: ISO from ClinVar PMID:25741868
- Mecr (mitochondrial trans-2-enoyl-CoA reductase): ISO from ClinVar PMID:17576681
- Kif5a: ISO from ClinVar PMID:15452312
- Ep300 (E1A binding protein p300): ISO from ClinVar PMID:25741868
- Afg2a: ISO from ClinVar PMID:25741868
- Tubb5: ISO from ClinVar PMID:25741868
- Kdm5b: ISO from ClinVar PMID:28492532
- Mboat7: ISO from ClinVar PMID:25741868
- Gba1: ISO from ClinVar PMID:10079102
- Naa15: ISO from ClinVar PMID:25741868
- Itpa: ISO from ClinVar PMID:26224535
- Tnxb: ISO from ClinVar PMID:25741868
- Alg2: ISO from ClinVar PMID:25741868
- Kmt5b: ISO from ClinVar PMID:25741868
- Ppp1r9b: ISO PMID:24069387
- Erbin (Erbb2 interacting protein): ISO from ClinVar PMID:28492532
- Myo7a: ISO from ClinVar PMID:15121790
- Dmap1: ISO from ClinVar PMID:25741868
- Htra1: ISO from ClinVar PMID:19387015
- Ighmbp2: ISO from ClinVar PMID:28492532
- Il1rapl1: ISO from ClinVar PMID:25741868
- Clpp (caseinolytic mitochondrial matrix peptidase proteolytic subunit): ISO from ClinVar PMID:25741868
- Kbtbd13: ISO from ClinVar PMID:28492532
- Ppp1r3f: ISO from ClinVar PMID:25741868
- Npc1: ISO from ClinVar PMID:10521290
- Herc2: ISO from ClinVar PMID:25741868
- Pex6: ISO from ClinVar PMID:19877282
- Arid1b: ISO from ClinVar PMID:25741868
- Aars1: ISO from ClinVar PMID:25741868
- Lrsam1: ISO from ClinVar PMID:25741868
- Syn1: ISO from ClinVar PMID:25741868
- Nus1 (NUS1 dehydrodolichyl diphosphate synthase subunit): ISO from ClinVar PMID:25741868
- Mlycd: ISO from ClinVar PMID:28492532

Genes annotated directly: ISO from ClinVar (79):
- Abcd1 (ATP-binding cassette, sub-family D member 1)
- Actb (actin, beta)
- Adra2b (adrenergic receptor, alpha 2b)
- Afg3l2 (AFG3-like AAA ATPase 2)
- Ank3 (ankyrin 3, epithelial)
- Atp2b1 (ATPase, Ca++ transporting, plasma membrane 1)
- Brpf1 (bromodomain and PHD finger containing, 1)
- Brwd3 (bromodomain and WD repeat domain containing 3)
- Chd3 (chromodomain helicase DNA binding protein 3)
- Chd8 (chromodomain helicase DNA binding protein 8)
- Cog4 (component of oligomeric golgi complex 4)
- Crebbp (CREB binding protein)
- Csnk2b (casein kinase 2, beta polypeptide)
- Ctsf (cathepsin F)
- Cul4b (cullin 4B)
- Ddx11 (DEAD/H box helicase 11)
- Deaf1 (DEAF1, transcription factor)
- Dhx29 (DExH-box helicase 29)
- Dyrk1a (dual-specificity tyrosine phosphorylation regulated kinase 1a)
- Eef1a2 (eukaryotic translation elongation factor 1 alpha 2)
- Elp2 (elongator acetyltransferase complex subunit 2)
- Elp4 (elongator acetyltransferase complex subunit 4)
- Gfap (glial fibrillary acidic protein)
- Gpr85 (G protein-coupled receptor 85)
- Grin2d (glutamate receptor, ionotropic, NMDA2D (epsilon 4))
- Hivep2 (human immunodeficiency virus type I enhancer binding protein 2)
- Hspb1 (heat shock protein family B (small) member 1)
- Ifih1 (interferon induced with helicase C domain 1)
- Kmt2b (lysine (K)-specific methyltransferase 2B)
- Lama1 (laminin, alpha 1)
- Lrp5 (low density lipoprotein receptor-related protein 5)
- Lrpprc (leucine-rich PPR-motif containing)
- Ltbp4 (latent transforming growth factor beta binding protein 4)
- Manba (mannosidase, beta A, lysosomal)
- Mfn1 (mitofusin 1)
- mt-Co2 (cytochrome c oxidase II, mitochondrial)
- mt-Cytb (cytochrome b, mitochondrial)
- Myh9 (myosin, heavy polypeptide 9, non-muscle)
- Myo9a (myosin IXa)
- Mypn (myopalladin)
- Ndufa12 (NADH:ubiquinone oxidoreductase subunit A12)
- Nfib (nuclear factor I/B)
- Nono (non-POU-domain-containing, octamer binding protein)
- Nprl3 (nitrogen permease regulator-like 3)
- Nsd1 (nuclear receptor-binding SET-domain protein 1)
- Ophn1 (oligophrenin 1)
- Oxa1l (oxidase assembly 1-like)
- Pcx (pyruvate carboxylase)
- Phf8 (PHD finger protein 8)
- Pigl (phosphatidylinositol glycan anchor biosynthesis, class L)
- Plxna3 (plexin A3)
- Pnpla3 (patatin-like phospholipase domain containing 3)
- Pomt2 (protein-O-mannosyltransferase 2)
- Prkce (protein kinase C, epsilon)
- Psen2 (presenilin 2)
- Qrich1 (glutamine-rich 1)
- Rad54l2 (RAD54 like 2 (S. cerevisiae))
- Rps23 (ribosomal protein S23)
- Scaper (S phase cyclin A-associated protein in the ER)
- Scn1a (sodium channel, voltage-gated, type I, alpha)
- Setd1b (SET domain containing 1B)
- Sirt5 (sirtuin 5)
- Slc6a2 (solute carrier family 6 (neurotransmitter transporter, noradrenalin), member 2)
- Sms (spermine synthase)
- Snca (synuclein, alpha)
- Son (Son DNA binding protein)
- Sptan1 (spectrin alpha, non-erythrocytic 1)
- Syne4 (spectrin repeat containing, nuclear envelope family member 4)
- Syt12 (synaptotagmin XII)
- Tcof1 (treacle ribosome biogenesis factor 1)
- Tpm2 (tropomyosin 2, beta)
- Tubb2a (tubulin, beta 2A class IIA)
- Usp7 (ubiquitin specific peptidase 7)
- Vps13b (vacuolar protein sorting 13B)
- Wasf1 (WASP family, member 1)
- Wdr81 (WD repeat domain 81)
- Zfp292 (zinc finger protein 292)
- Zfp469 (zinc finger protein 469)
- Zfp711 (zinc finger protein 711)

Further genes annotated to more specific terms (9):
- Ager (advanced glycosylation end product-specific receptor)
- Gjc2 (gap junction protein, gamma 2)
- Hmgb1 (high mobility group box 1)
- Ankk1 (ankyrin repeat and kinase domain containing 1)
- Rbck1 (RanBP-type and C3HC4-type zinc finger containing 1)
- Agxt2 (alanine-glyoxylate aminotransferase 2)
- Slc6a3 (solute carrier family 6 (neurotransmitter transporter, dopamine), member 3)
- Rela (Rela proto-oncogene, NFKB subunit)
- Nefl (neurofilament, light polypeptide)
